Gene set: PMC4636226-pone.0141171.s004.xls-Genes UP mRNA-Unnamed 23
Species: Homo sapiens
Database: Enrichr library Rummagene signatures
Study: PMC4636226
Set type: gene sets mined from supplementary tables of open-access papers
Resource: https://rummagene.com/

Labelled up (1423):
AAGAB, AARS1, ABCF2, ABCF2-H2BK1, ABHD14A, ABHD17A, ABI3, ABRACL, ACAA2, ACADM, ACAT1, ACOT8, ACP5, ACSL5, ACSS1, ACTN4, ACTR2, ACTR3, ADA, ADAR, ADD3, ADGRG1, ADTRP, AGK, AGTRAP,
AHCY, AHCYL1, AHSA1, AIDA, AIFM1, AK2, AKR1A1, AKT1, ALDH18A1, ALDH9A1, ALDOA, ALG1, ALG1L2, ALG3, ALG5, ALG8, ALOX5AP, ANAPC11, ANAPC16, ANAPC5, ANP32A, ANP32CP, ANTKMT, ANXA2, ANXA2P2,
ANXA4, ANXA5, ANXA6, AOAH, AP1S1, AP1S2, AP2B1, AP2M1, AP2S1, AP3S1, APEH, APMAP, APOBEC3B, APOBEC3D, APOBEC3F, APOBEC3G, APOBEC3H, APOL1, APOL2, ARF3, ARL2, ARL5A, ARL6IP5, ARL6IP6, ARMC6,
ARPC1B, ARPC2, ARPC3, ARPC4, ARPC5, ARPC5L, ASAH1, ATG3, ATIC, ATOX1, ATP1A1, ATP2B4, ATP5F1B, ATP5F1C, ATP5F1D, ATP5F1E, ATP5F1EP2, ATP5MC1, ATP5MC2, ATP5MC3, ATP5ME, ATP5MF, ATP5MK, ATP5PB, ATP5PD,
ATP5PF, ATP6AP2, ATP6V0E1, ATP6V0E2, ATP6V1D, ATP6V1F, ATPAF1, AZI2, B3GNT2, B4GALT3, BABAM1, BAG1, BANF1, BATF, BCL2, BCL2L1, BCL2L12, BCL2L13, BEX3, BID, BIN1, BIN2, BLOC1S1, BLVRA, BMI1,
BOLA3, BORCS7, BRK1, BSG, BST2, BZW2, C1GALT1, C1QBP, CACYBP, CALCOCO2, CALHM6, CALM3, CALR, CANX, CAP1, CAPG, CAPN1, CAPN2, CAPNS1, CASP1, CASP4, CASP5, CASP6, CASP7, CAT,
CBFB, CBR1, CBX1, CCDC107, CCDC167, CCDC32, CCDC85B, CCDC90B, CCNB1IP1, CCT3, CCT5, CCT6A, CCT7, CCT8, CD164, CD2, CD244, CD27, CD300A, CD320, CD38, CD3D, CD3E, CD3G, CD48,
CD52, CD53, CD63, CD68, CD79B, CD81, CD8A, CD8B, CD8B2, CDC25B, CDC26, CDC37, CDC42EP3, CDK2AP2, CDK4, CDKN1C, CENPX, CERKL, CERS2, CERS4, CFAP298, CFAP97, CFDP1, CFL1, CFLAR,
CFP, CHCHD1, CHCHD10, CHCHD2, CHCHD2P9, CHCHD3, CHCHD5, CHMP2A, CHMP5, CHP1, CHST12, CHST2, CHTF8, CIAO2A, CISH, CITED4, CKLF, CKS1B, CKS2, CLIC3, CLN6, CLNS1A, CLPP, CLPTM1L, CLSTN3,
CMC1, CMC2, CMPK2, CMSS1, CMTM3, CNDP2, CNIH1, CNN2, CNPY2, CNPY3, COA3, COA4, COA5, COA6, COA8, COASY, COG4, COMMD3, COMMD3-BMI1, COMMD4, COMMD8, COMT, COPB2, COPE, COPS5,
COPS6, COPS9, COPZ1, COQ4, CORO1A, CORO1B, COTL1, COX11, COX14, COX16, COX5A, COX5B, COX6A1, COX6B1, COX6C, COX7A2L, COX7C, COX8A, COXFA4, CPNE3, CREB3, CREBL2, CRELD1, CRELD2, CRLS1,
CSF1R, CSK, CSRP1, CST3, CST7, CSTB, CTBS, CTNNBL1, CTSC, CTSD, CTSG, CTSH, CTSS, CTSW, CTSZ, CUEDC2, CUX1, CWC27, CX3CR1, CXXC5, CYB561A3, CYB5A, CYB5B, CYB5R4, CYBA,
CYBC1, CYC1, CYP4V2, CYRIB, DACT1, DAD1, DARS1, DBI, DBNL, DCAF11, DCAF13, DCK, DCPS, DCTD, DCTN2, DCTN3, DCTPP1, DDOST, DDT, DDTL, DDX41, DDX60, DECR1, DEFA5, DEK,
DENND2D, DENR, DERA, DERPC, DEXI, DGUOK, DHFR, DHFR2, DHPS, DHRS4, DHRS4L1, DHRS4L2, DHRS7, DMAC1, DNAJB11, DNAJC1, DNAJC10, DNASE2, DNPH1, DOK2, DPH5, DPM2, DPP3, DPP4, DPY30,
DRAP1, DRC2, DSTN, DTX3L, DTYMK, DUSP1, DUSP23, DUT, DYNC1I2, DYNLL1, DYNLRB1, EAF2, EBNA1BP2, EBPL, ECH1, ECHDC1, ECHS1, ECI1, EDF1, EEF1E1, EFCAB14, EFHD2, EIF2AK2, EIF2S1, EIF2S2,
EIF2S3, EIF2S3B, EIF3I, EIF3J, EIF4E3, EIF4EBP2, ELANE, ELF4, ELOB, ELP6, EMC4, ENO1, ENO3, ENSA, ENY2, EPRS1, EPSTI1, ERAP1, ERGIC2, ERH, ERP29, ERP44, ETFA, ETFB, EVI2B,
EXOSC1, EXOSC5, FABP5, FABP5P3, FAM120A, FAM13A, FAM162A, FAM174C, FAM204A, FAM89B, FARSA, FARSB, FBXL8, FBXO6, FBXW5, FCER1G, FCGR3A, FCGR3B, FCN1, FCN2, FCRL3, FCRL5, FCRL6, FDFT1, FDPS,
FERMT3, FGFR1OP2, FGR, FH, FIBP, FKBP11, FKBP1A, FKBP1C, FKBP2, FKBP3, FLI1, FOS, GABARAP, GALM, GALNT2, GAPDH, GART, GATD3, GBP1, GBP2, GBP3, GBP5, GCH1, GDE1, GDI2,
GEMIN7, GET3, GFER, GFUS, GGCT, GHDC, GHITM, GIMAP1, GIMAP4, GIMAP6, GLIPR2, GLMP, GLRX, GLRX3, GLRX5, GLYR1, GMDS, GMFG, GMPR2, GNAI2, GNB2, GNG2, GNG5, GNG5B, GNPDA1,
GNPTAB, GNS, GOT2, GPI, GPR160, GPR171, GPS1, GPX1, GRHPR, GRN, GSDMD, GSK3A, GSR, GSTK1, GSTO1, GSTP1, GTF3A, GTF3C6, GZMA, GZMB, GZMH, GZMK, GZMM, H1-0, H1-2,
H2AC25, H2AZ1, H2BC13, HACD4, HADH, HADHB, HAGH, HAUS1, HBA1, HBA2, HBE1, HCFC1R1, HCK, HCLS1, HCST, HDDC2, HDDC3, HDHD2, HDHD5, HELZ2, HENMT1, HERC6, HEXB, HIGD1A, HIGD2A,
HIGD2B, HIKESHI, HINT2, HLA-DRB1, HLA-DRB3, HLA-DRB4, HLA-DRB5, HM13, HMGA1, HMGN2, HMOX1, HMOX2, HNRNPA2B1, HNRNPA3, HNRNPH3, HNRNPR, HOPX, HPF1, HPRT1, HPS3, HSD17B12, HSD17B4, HSP90B1, HSP90B2P, HSPA8,
HSPD1, HTATIP2, HTATSF1, IARS2, IBTK, ICAM2, ICE2, ICMT, IDH2, IER3IP1, IFI27, IFI27L1, IFI27L2, IFI30, IFI35, IFI44, IFI44L, IFIH1, IFIT1, IFIT1B, IFIT3, IFITM1, IFITM2, IFITM3, IFNGR2,
IGBP1, IGBP1C, IGLL1, IGLL5, IL10RB, IL12RB1, IL2RA, IL2RB, IL2RG, ILK, ILRUN, IMMP1L, IMPDH1, IMPDH2, ING4, IPO4, IQGAP1, IRF2, IRF7, ISG15, ISG20, ISOC2, ITGA4, ITGAM, ITGB1,
ITGB1BP1, ITGB2, ITGB7, ITM2C, ITPA, JCHAIN, JKAMP, JPT1, JTB, KARS1, KDELR1, KDELR2, KIAA0040, KIAA0930, KIAA2013, KLF10, KLF6, KLHDC3, KLRC4-KLRK1, KLRD1, KLRG1, KLRK1, KRCC1, KRTCAP2, LAG3,
LAMP2, LAMP3, LAMTOR1, LAMTOR2, LAP3, LASP1, LBHD1, LCMT1, LCP1, LDHA, LETMD1, LGALS1, LGALS3, LGALS3BP, LGALS9, LGALS9B, LGALS9C, LIMS1, LIPA, LMAN1, LMAN2, LPAR6, LPCAT1, LPXN, LRP10,
LRRC61, LSM1, LSM10, LSM12, LSM4, LSM5, LTA4H, LY6E, LY75, LY75-CD302, LYPLA1, LYPLA2, LYRM1, LYRM4, LZIC, M6PR, MACROH2A1, MAD2L1, MAL, MAN1A1, MAPK1, MAPK9, MAPKAPK3, MARK2, MAT2B,
MATK, MCM3, MCM4, MCM5, MCTS1, MDFIC, MDH1, ME2, MEA1, MED25, METTL5, MFF, MFHAS1, MFSD1, MGMT, MGST3, MICOS10, MICOS13, MIEN1, MIF, MITD1, MLEC, MNAT1, MNDA, MPC2,
MPDU1, MPG, MPHOSPH6, MPI, MPV17, MRPL1, MRPL11, MRPL12, MRPL14, MRPL15, MRPL18, MRPL21, MRPL23, MRPL24, MRPL28, MRPL34, MRPL36, MRPL37, MRPL40, MRPL48, MRPL51, MRPL52, MRPS11, MRPS15, MRPS18C,
MRPS31, MRPS33, MRPS34, MRPS6, MS4A7, MSN, MSRB1, MT1X, MT2A, MTCH2, MTHFD1, MTLN, MVP, MX1, MX2, MYB, MYCBP, MYD88, MYDGF, MYL12A, MYL12B, MYL6, MYL6B, MYO1F, MZB1,
NAA11, NAA38, NABP2, NADK, NAPA, NARF, NASP, NAXE, NBDY, NCAPD2, NCKAP1L, NDRG3, NDUFA1, NDUFA10, NDUFA11, NDUFA12, NDUFA13, NDUFA2, NDUFA7, NDUFA8, NDUFAB1, NDUFAF2, NDUFAF3, NDUFB1, NDUFB10,
NDUFB2, NDUFB3, NDUFB5, NDUFB6, NDUFB7, NDUFB8, NDUFB9, NDUFS4, NDUFS6, NDUFS7, NDUFS8, NEDD8, NEK7, NELFB, NGLY1, NHERF1, NHP2, NIPSNAP1, NIT2, NKG7, NME1, NME1-NME2, NME2, NME2P1, NMI,
NMRAL1, NNT, NOP10, NPC2, NPDC1, NPM3, NPTN, NQO2, NRDC, NSFL1C, NSMCE1, NT5C, NT5C3A, NT5DC1, NTPCR, NUB1, NUCB1, NUCB2, NUDT1, NUDT2, NUDT22, NUDT5, NUP42, NUTF2, OAS1,
OAS2, OAS3, OASL, OAZ1, OAZ2, OCIAD2, OGDH, OLA1, OMA1, OPTN, ORC3, ORC4, ORMDL2, OST4, OSTC, OSTF1, OSTM1, OXA1L, OXCT1, P2RX5, P4HB, PA2G4, PAFAH1B3, PAICS, PANK2,
PAPSS1, PARK7, PARP1, PARP12, PARP16, PARP4, PARP9, PARVB, PATL2, PCED1B, PCID2, PCK2, PCMT1, PCNA, PDAP1, PDCD10, PDCD2, PDCD5, PDCD6, PDE6D, PDHA1, PDIA3, PDIA4, PDIA6, PDLIM1,
PDLIM2, PDS5A, PDXK, PEA15, PEF1, PEPD, PFDN1, PFDN4, PFKL, PFKP, PFN1, PGAM1, PGAM4, PGAM5, PGD, PGLS, PHB1, PHF11, PHPT1, PI4K2B, PIGK, PIGP, PIGY, PIK3AP1, PIM1,
PIN1, PIP4K2A, PITPNA, PITPNB, PKM, PLAC8, PLEK, PLEKHF2, PLEKHJ1, PLGRKT, PLPBP, PLPP5, PLSCR1, PLSCR3, PMAIP1, PMVK, PNKD, PNP, POC1B, POLD2, POLD4, POLR2E, POLR2F, POLR2G, POLR2H,
POLR2L, POMGNT1, POMP, PPA1, PPA2, PPIA, PPIB, PPID, PPIE, PPIL3, PPM1G, PPP1CA, PPP1CC, PPP1R14B, PPP1R7, PPP2CB, PPP2R5D, PPP3CB, PPT1, PRAF2, PRCP, PRDM1, PRDX1, PRDX3, PRDX4,
PRDX5, PRDX6, PREB, PRELID1, PRF1, PRKACA, PRKAG1, PRMT1, PRMT5, PRPS2, PRPSAP1, PRR13, PRR5, PRR5L, PRSS23, PSAP, PSENEN, PSMA2, PSMA3, PSMA4, PSMA5, PSMA6, PSMA7, PSMB1, PSMB10,
PSMB6, PSMC4, PSMC5, PSMD1, PSMD13, PSMD14, PSMD2, PSMD4, PSMD8, PSMD9, PSME1, PSME2, PSME3IP1, PSMF1, PSMG1, PSMG4, PTEN, PTGER2, PTGES2, PTMS, PTP4A2, PTPA, PTPN18, PTPN2, PTPN22,
PTPN9, PTPRC, PTPRCAP, PTPRF, PTTG1, PTTG2, PTTG3P, PYCARD, PYCR2, PYHIN1, QDPR, QTRT1, RAB10, RAB11A, RAB27A, RAB29, RAB37, RAB4B, RAB5B, RAC2, RAD51C, RALB, RALBP1, RALY, RANBP1,
RANGRF, RB1, RBBP7, RBCK1, RBIS, RBX1, RCC1, RDH11, REC8, RECQL, REEP5, REPIN1, RER1, REXO2, RFC4, RFXANK, RGS19, RGS3, RHOA, RHOB, RHOC, RHOT1, RIGI, RINL, RNASEH2B,
RNASEH2C, RNASEK, RNF167, RNF181, RNF187, RNF213, RNF31, RNPEP, ROMO1, RPA1, RPA2, RPA3, RPL22L1, RPL26, RPL26L1, RPL36A, RPL36AL, RPN1, RPN2, RPS24, RPS27L, RPS6KA1, RPS6KA4, RPUSD3, RRAGC,
RRAS, RRM2, RSAD2, RSU1, RTF2, RTN3, RUVBL1, RUVBL2, RWDD1, S100A10, S100A11, S100A4, S100A6, SAE1, SAMD3, SAMD9L, SAMHD1, SARNP, SCP2, SDF2L1, SDHAF3, SDHC, SDHD, SEC11A, SEC11C,
SEC13, SEC31A, SEC61A1, SEC61B, SEC61G, SEL1L3, SELENOF, SELENOH, SELENOS, SELL, SELPLG, SEM1, SEPTIN2, SEPTIN7, SERF2, SERGEF, SERPINA1, SERPINB1, SERPINB6, SET, SETD3, SETSIP, SF3A3, SFT2D1, SH2D3C,
SH3BGRL, SH3BGRL3, SH3BP1, SH3BP5, SHFL, SHISA5, SHMT2, SIGMAR1, SIRPB1, SIRPG, SIRT2, SIT1, SKA2, SKIC8, SKP1, SLA2, SLAMF6, SLAMF7, SLC25A11, SLC25A20, SLC25A46, SLC25A5, SLC35A4, SLC35B2, SLC35D2,
SLC38A10, SLC39A1, SLC39A8, SLC40A1, SLC46A3, SLC50A1, SLC66A3, SLX9, SMIM11, SMIM20, SMIM29, SMIM30, SMS, SNAP23, SNAP29, SNAPIN, SNF8, SNRNP25, SNRPC, SNRPD2, SNRPD3, SNRPN, SNURF, SNX1, SNX15,
SNX17, SNX3, SNX32, SNX5, SNX6, SOCS2, SOD1, SP100, SP110, SP140, SP140L, SPACDR, SPAG7, SPATS2L, SPCS1, SPCS2, SPG21, SPI1, SPN, SPON2, SQOR, SRF, SRI, SRM, SRP14,
SSBP1, SSBP4, SSNA1, SSR1, SSR3, SSRP1, ST6GAL1, STARD3NL, STAT1, STAT2, STIP1, STK16, STMN1, STN1, STOM, STOML2, STRADB, STT3A, STX8, SUB1, SUCLG1, SUCLG2, SUGT1, SUMO2, SUPT4H1,
SUZ12, SYNGR2, SYTL3, TADA3, TAF10, TAF12, TAGLN2, TALDO1, TAPBPL, TARS1, TATDN1, TAX1BP3, TBCA, TBCB, TBX21, TCEA1, TCEA3, TCEAL8, TCL1A, TCTA, TESC, TEX264, TFDP1, TFDP3, THAP4,
THEMIS, THOC6, THOC7, TIGIT, TIMM13, TIMM8B, TIMMDC1, TIMP1, TKFC, TM7SF3, TMBIM4, TMED10, TMED2, TMED3, TMED9, TMEM101, TMEM106C, TMEM123, TMEM126B, TMEM141, TMEM147, TMEM14B, TMEM14C, TMEM14DP, TMEM14EP,
TMEM160, TMEM205, TMEM208, TMEM218, TMEM230, TMEM250, TMEM256, TMEM258, TMEM35B, TMEM59, TMOD3, TMSB10, TMX1, TMX2, TNFSF10, TNFSF12, TNFSF12-TNFSF13, TOMM5, TOR1A, TOR2A, TOR3A, TPM3, TPP1, TPRKB, TPST2,
TRADD, TRAFD1, TRAK2, TRANK1, TRAPPC1, TRAPPC3, TRAPPC5, TREX1, TRIM14, TRIM25, TRIM35, TRIM69, TRMT112, TRPV2, TSEN15, TSLIG1, TSPAN17, TSPAN31, TSR3, TTC1, TTC38, TUBA1B, TWF2, TXN, TXN2,
TXNDC12, TXNDC15, TXNDC17, TXNDC5, TXNL1, TXNL4A, TYMP, TYROBP, UBA3, UBA5, UBB, UBE2E1, UBE2J1, UBE2L3, UBE2L5, UBE2L6, UBE2V2, UBL5, UBL7, UBQLN2, UBR7, UCHL3, UCHL5, UCP2, UFC1,
UFD1, UGCG, UGP2, UNC45A, UNC50, UNC93B1, UPP1, UQCC2, UQCR10, UQCR11, UQCRB, UQCRC1, UQCRH, UQCRHL, UQCRQ, UROD, USB1, USO1, USP18, USP41P, VAMP4, VAMP5, VAMP8, VASP, VAT1,
VDAC1, VDAC3, VIM, VKORC1, VMP1, VPS26B, VPS26C, VPS29, VPS35, VPS35L, VPS36, VPS72, VTI1B, WARS1, WASHC3, WBP1L, WDR1, WDR77, WDR83OS, WRNIP1, XAF1, XBP1, XPOT, XRCC1, XRCC5,
XTBD1, YARS1, YBX3, YIF1A, YIF1B, YIPF1, YWHAE, YWHAH, YWHAQ, ZBP1, ZCRB1, ZDHHC2, ZFAND1, ZMAT5, ZNF277, ZNF512, ZNF524, ZNF585A, ZNF585B, ZNF688, ZNHIT1, ZSWIM7, ZYX
